# Pspc1 (paraspeckle protein 1)

Organism: Mus musculus
Source: ChIP-Atlas target genes
Method: ChIP-seq peaks within 1 kb of the transcription start site, averaged over public experiments; at most 1,000 genes are listed

Genes ranked by mean peak score (1000):
Foxf1 Hoxd11 Zfhx3 Nfix Pitx1 Sgpl1 Dmrt3 Zic2 Tfap2a Sox21 Prdm6 Zbtb35 Hoxd3 Irf2 Irx2 Pax2 Cbx4 Eomes Sfi1 Hivep2 Pax9 Pax7 Gm3739 Ttc9 Cbx8
Tbx18 Mecom Col4a2 Col4a1 Ssbp2 Kirrel1 Gm2237 Zfp467 Hoxc11 Fev Hoxc5 Prox1 Foxf2 Tmem132b Gfra2 Hoxd13 Sema5b Pbk Runx1t1 Naa16 Lrp2 Hoxc9 Ebf1 Tmem178 Dlx6
Grid1 Etv6 Cdh22 1700025G04Rik Tbx15 Dlx1 Gdf6 Ctif Camk1d Sppl2a Skor1 Bin1 Irx3 Stk39 Sall1 Magi2 BC034090 Pknox2 Cacna2d3 Inafm2 Cachd1 Hoxb4 Flt1 Hmga2 Nkx2-1
Lhx5 Osr2 Sema6a Npnt Msx1 Pde10a Six4 Gm3752 Glis2 2610042L04Rik Ptpn14 Pitx2 Pkdcc C2cd2 Phactr4 Plekhg3 Zfp800 Nptn Dars1 Sall2 Cdkn2c E030030I06Rik Bmp7 Zfp521 Tbx3
Sirpa Sp6 Ldb1 Sgpp2 Tut4 Dedd Kctd1 Dab1 Gata6 Pdia3 Catsper2 2510009E07Rik Ripply3 Zfr Sox1 Pou5f1 Pafah1b1 Vamp4 Lhx9 Evx1 Six1 Neurog1 Otx1 Actr3b Adra1d
Ncoa2 Tbrg1 Rnf228 Efs Wt1 Foxe3 Atxn1 Macroh2a2 Foxp4 Hpse Tmcc3 Satb2 Zyx Hoxc8 Mfn1 Kdm6b Tal1 Gata4 Gm3667 Htr1b Lrp1 Bcan Otx2 Nkx2-9 Slc4a11
Zc2hc1c Acyp1 Itpripl2 Fam131b Lef1 Six2 Fnbp1l Ptpn9 Pkp1 Pax3 Hcrtr1 H2-T7 Lingo1 Vldlr Erbb3 Hoxa5 Ankrd17 Foxa2 Klf3 Tmem229a Luzp1 Shisa8 Nr4a2 Sptb Twist1
Tbx2 Prkch Wnt6 Ust Ppic Cers2 Anxa9 Zfand3 Rarg Oat Clmp Cryba2 Camk2n1 Myo1b Rtn4rl2 Slc45a3 Zmiz1 Irs1 Crmp1 Hand2 Kras Tmem164 Dux Mex3b Ptpn13
Ppp1r18 Cdx2 Sema4c Erbb2 Meis2 Efcc1 Foxc2 Polk Gpat3 Cert1 Barhl2 Hoxb9 Chst3 Vax2 Dennd1a Prkg1 Gdi2 Hoxd8 Ccno Foxd2 Dap3 Patl1 Irx5 Pou3f2 Erdr1x
Tut7 Nav1 Calcr Tbl1xr1 Slc35d3 Cacnb3 Eps15 Pde9a Gsc Gsx1 Dmrt2 Upf2 T Cbx2 Rbpms Adamts7 St8sia2 Kcnt2 Hoxb2 Rnf2 Ppfibp1 Hlx Srek1 Cacna2d2 Rimklb
Lmx1a Mmp2 Hps6 Lbhd2 Bmp1 Sgms2 Mnx1 Setd2 Sp3 Ncdn Lratd2 AU040320 Nr6a1 Ehd2 Spats2l Erf Plcb4 Vegfc Iqsec3 Lmo4 Barx2 Snx33 Nr2f1 Cdkn2a Zdhhc2
Brinp3 Kcnq4 Mmp15 Fst Bcl11a Svop Slitrk5 Rorc Map4k4 Disc1 Bmi1 Trabd2b Eya4 Foxl2 Tfap2d Ikzf1 Plxnc1 Hoxc13 Phf10 Cplx2 Cacnb4 Zbtb16 Gm13276 Cadps Slc35b2
Lhx2 Lbx1 Hmx3 Dzip1l Cxxc4 Phyh Bcor Ppp2r5a Nrcam Hfm1 Slc25a23 Gm3636 Samd4 Rcsd1 Gpr162 Nkain3 Grhl2 Foxd1 Kmt2a Evx2 Zbtb7c St3gal4 Stag2 Rora Tmem63b
Mrpl14 Rreb1 Tshz3 Fblim1 Ddn Kpnb1 Sall3 Panx1 Prr12 Plxdc2 Pbx3 Adamts2 Gm13285 Zkscan17 Epc2 Tmx2 Med19 Tnfsf9 Rrm1 Dmtn Ctdsp1 Exoc2 Galnt16 Limch1 Hmx2
Gm13275 Hnf1b Cd47 Grik3 Lats2 Cdh11 Ccnf Runx2 Nkx6-1 Mtres1 Pam Epb41 Fam20b Tspan9 Npy Hey2 Tmem63a Ntrk3 Nrn1 Ago2 Tcf7l2 Usp49 Rtn4rl1 Atn1 Enc1
Cmtm4 Mdk Fezf2 Gm10406 Klhl36 Kcna5 Camk2d Fgf5 Pip4p2 Mmgt2 Lrrc75a Itgb3 Dctd Kcnk9 Usp22 Setd7 Emx2 Prpf40a Arl6ip6 Sox9 Anks1b Smox Hoxd9 Gm3411 Cbl
Pdgfa Cux1 Zfp964 Mllt10 Rasgrf1 Adgrb2 Hoxb6 Tnfaip8 Wnt10b Pou4f2 Rab39a Shoc2 Bbip1 Baz1a Tnfrsf1a Igf2bp1 Znrf1 Fzd6 Niban2 Txn1 Tox2 Prkag2 Cand1 Gab1 Irs2
Tcf7l1 Ascl1 Rrs1 Asxl3 Bcar3 Rims2 Ca7 Tmem198 Chpf Vps37a Cnot7 Chst2 Pik3c2b Isl1 Clstn2 Dcaf5 Nr2c2 Epb41l4a Chn2 En1 Col5a1 Trerf1 Ccdc136 Eef1akmt2 Sim2
Npas2 Fgfr1 Elovl7 Xkr7 Kansl3 Phf21a Sfmbt2 Lhx4 Cebpa Cxxc5 Aven Pde3a Kcnj8 Dmrta2 Actr3 Rfx6 Trank1 Scaf11 Aldh1a3 Slc16a9 Pan3 Klhdc1 Cnot6l Btbd7 Nell1
Sspn Gad2 Cdkn2b B4galnt1 Bdnf Marchf9 Zfp978 Prrt4 Anxa2 Cacng2 Hps5 Gtf2h1 Gdf15 Dock5 Foxd4 Zfp423 Ttc9c Hnrnpul2 Arhgap29 Slc30a2 Hcn4 Ap1g1 H3c6 Fli1 Senp7
Larp6 Atp1a1 Trp53bp2 Mphosph6 Flt3 Bhlhe22 Camta2 Fhdc1 Shisa5 Fcor Rapgef3 Glis3 Gabrb3 Chst15 Stag1 Cul3 Adgre5 Emx1 Uxs1 Rabep1 Colec12 Zfp282 Tmem243 Slc25a21 Cnnm1
Casp8 Vsir Fut10 Fat4 Fam89a Cdh2 Tlx1 Trim39 Tnrc18 Tm2d2 Adam9 P4ha1 Rgl2 Lypd6 Fut8 Rab31 Xiap Zfp712 Grtp1 Exd1 Chp1 Rab6b Snx24 Mcph1 Dbn1
Cacna1a Unc5a Zeb2 Pbld2 Hnrnph3 Atp8b1 Fezf1 Arhgef7 Ptma Utp14b Tmco4 Satb1 Acsl3 Sgk3 Basp1 Prkcd Nt5c1a Trp53bp1 Supt16 Map3k1 Dnajc6 Sema4d Pls3 Grin2b Cdk5r2
Zbtb40 Fgf12 Elf2 Ldlrad4 Dusp15 Nol4l Pdx1 Myadm Usp43 Sema3f Mapkapk2 Adam10 Pcdh19 Galnt7 Hoxa11 Gm13287 Pcsk5 Ccbe1 Cacna1d Gm3173 Tmem229b Ncoa1 Zfp668 Zfp646 Pou4f3
Pou3f3 Kat6a Tmem178b Ppp3cc Peli2 Lpp Jak3 Tead4 Piezo1 Ube2h Prickle2 Zfp996 Cmtm3 Pax6 Mtap Fndc3b Arsi Stk38 Sp8 Btbd8 Pus10 Mtus1 Mcf2 Gja4 Fa2h
Phf23 Mpped2 Lemd3 Gphn Cnpy1 Nrip1 Rab11fip1 Ssh1 Cntrl Cadm3 Zfp503 Gm5784 Dok6 Dennd4a Zfp536 Sesn3 Tirap E2f3 Smad1 Olig1 Hacd2 Alx3 Hhip Dgkh Axin2
Shox2 Rai1 Ppm1h Grik5 Nrp2 Mapk4 Tcte3 Tbc1d1 Pak2 Dynlt2a2 Ermardl1 Dynlt2a3 Celsr1 Prima1 Ism1 Strn3 Fzd10 Ap4s1 Crhr2 Zbtb25 Zbtb1 Vasp Tgif2 Sh3kbp1 Ncoa7
Fgf3 Zbtb37 Nutf2 Glp1r Sall4 Gpc6 Mfap3l Met Adgrl1 Kif7 Tmem39b Prss23 Zbtb7b Susd4 Atp7b Alg11 Garem2 Fhl3 3110082J24Rik Ptgr3 Ttc7 Tshz1 Efna5 Chrd Ccdc6
Hrk Fbxw4 Exosc8 Elavl2 Cxcl14 Alg5 Ptf1a Fgfr3 Pxdc1 Ctbp2 Acaa2 Tmem28 Grm8 Foxq1 Clock Ankrd63 Wbp4 Rgma Plpp6 Elf1 Spata6l Sh3glb1 Tsku Rnf44 Fam163b
Slc16a1 Palld Foxb1 Clk3 Med12 Pxylp1 Alx4 Cutc Cox15 Ror2 Ikbkb Glg1 Tmem106b Ric8b Dnajc1 Cys1 Cd44 Cbfb Acvr1c Shisa6 Rab20 Maml3 Gprc5c Gm3264 Fbxo41
Coprs Kcnk12 Gmcl1 Lrrc42 Ift25 Foxo4 Nudt19 Mrtfa Gm51573 Ddr1 Bcl11b Tmem192 Sorcs2 H2-Q9 H2-Q7 Nckap5l Rnaset2b Rnaset2a Rftn1 Lpar3 Tbc1d4 Dync1li2 Cdc42bpa Xylt1 Smarca5
Gpr63 Ccdc88c Zzz3 Micu3 Gipc1 Capn2 Spint1 Pak1 H3c15 H3c14 Erap1 Cyfip1 AI661453 Cimip3 Sipa1l1 Map3k4 Klhl26 Rbm27 Ctdsp2 Letm2 Ssh2 Scaper Meak7 Pou2af3 Tet3
Igf2 Chst8 Ephb1 Clcn2 Tmem132c Prph Phip Bbx Zfp202 Map3k20 Dcaf15 Cdkn2aip Tox3 St6gal1 Smad7 Ptbp3 Ncald Ing2 Fam124a Egflam Cdca7l Arid2 Uggt2 Stxbp6 Igfbp5
Spry4 Rad23a Ppp1r9b Ctnna1 Prr35 Piezo2 Nol4 Cnih3 Tspan12 Jcad Bnc2 Pdzrn3 Fgf16 Usp13 Ubap2l Tomm70a Tmeff1 Plekhh3 Nf1 Eef2k Ltap1 Unc13b Ppp4c Ltbp1 Eif5
Adck2 Wwc2 Unc5d Tfap2b Arf3 Adcy7 Stox2 Fermt2 Cul2 Tmub1 Usp3 Tesk2 Hip1 Ddhd2 Strbp Impdh1 Shank1 Pcolce2 Epb41l3 Klf7 Bcl9 Wnt9b Vrk2 Nr2f2 Ank1
Rnf150 Msl1 Arid1a Rgs7bp Pth1r Hnrnpf Gja3 Dstyk Cnot1 Ccny Adnp2 Hmgn1 Fbxo43 Tmem51 Rnf217 Pigl Ncor1 Kcns3 Atxn2l Stmn1 Stk3 H4c12 Gabbr1 Fbxo28 Atrn
Sfmbt1 Rab15 Ubqln4 Stx16 Psip1 Pak6 Lamtor2 Kcnj4 Gls2 Dse Slco4a1 Rc3h1 Nfe2l1 Megf11 Lrp12 Pou3f1 Snrpe H60b Creb5 Rfx1 Gse1 Cdv3 Tead3 Ano6 Vps4a
Pura Agrn Zranb3 Trip4 Tbkbp1 R3hdm1 Gna13 Csnk1g1 Ccsap 4930447C04Rik Spice1 Rell1 Pld2 H2bc12 H2ac12 Slc25a4 Ptpn5 Ebf4 Dpp10 Snx6 Klhl17 Arhgef5 Zbtb12 Lhx1 Gsc2
Xpr1 Dmbx1 Mymx Tanc1 Smarce1 Lrch3 Insr Dpp8 Wnk1 Susd6 Sntb1 Pcbp2 Igf1r Gm3500 Dennd4c Syt2 Smu1 Sec62 Rhoc Yars1 S100pbp Naf1 Farp1 Ehbp1 Crk
Slc1a2 Tomm20 Frg2f1 Foxj3 Fgfbp3 Hoxa1 H2-Q8 H2-Q6 Tpt1 Scyl2 Wrn Sema7a Purg Hand1 Ywhab Styx Cox5a Rasl10b Ermp1 Adamts18 Paqr8 Zfp335 Spag6 Sntb2 Rab33b
